Transcription factor: DUX4 (double homeobox 4) (part 2 of 2)
Species: Homo sapiens
Database: UniBind robust binding sites
Method: ChIP-seq peaks with a well-placed motif match, within 1000 bases of a transcription start site; from most of the collection's experiments

Genes with a site, most supported first, continued:
TNFSF13B, HCFC2P1, MYO16, COL4A2-AS1, ENSG00000229152, AL442128.2, PARP1P1, AL356752.1, SLC9D1, ENSG00000233695, CFAP97D2, MIR548AR, AL160396.2, ENSG00000258080, OR4K3, ENSG00000258541, ENSG00000290702, ENSG00000259074, ENSG00000238344, RNASE9, OR6S1, ENSG00000259171, AL133371.1, AL355922.3, LOC101929718,
HNRNPC, CHD8, TRAV5, TRDJ2, TRAJ39, TRAJ38, TRAJ35, TRAJ34, TRAJ28, TRAJ27, TRAJ16, RNF212B, AP1G2-AS1, NRL, AL136295.7, CTSG, ENSG00000257503, LINC02293, LINC02294, FOXG1, AL133372.3, COCH-AS1, NUBPL, ENSG00000257155, AL136298.1,
AL133163.3, KRT18P6, RNU7-93P, ENSG00000200385, TTC6, AL392023.2, ENSG00000258948, RNU6-552P, ENSG00000258746, LINC00871, AL512358.2, LRR1, RPS29, ENSG00000214900, VCPKMT, ENSG00000288855, AL358334.1, ENSG00000258955, OR7E106P, GNG2, SOCS4, LGALS3, RPL34P28, TBPL2, KTN1-AS1,
KTN1, LOC102723670, RNU6-1204P, RN7SL461P, AL049838.1, ENSG00000258896, ENSG00000288928, ENSG00000186369, AL390816.2, GPHB5, PPP2R5E, MIR548H1, PPP1R36, LOC100420096, EIF2S1, RNA5SP386, RPL7AP6, SLC8A3, COX16, RNU2-51P, SIPA1L1, RGS6, ACOT6, AC006146.1, ZNF410,
RN7SL530P, MIR4709, FLVCR2, GPATCH2L, ENSG00000280078, ZDHHC22, VIPAS39, ENSG00000258668, ENSG00000289442, AL355095.1, LOC100421611, LINC02328, AL133279.2, RNU4-22P, AL138478.1, FOXN3, GPR68, FAM181A, FAM181A-AS1, VRK1, AL158800.1, LOC105370650, RN7SL714P, RNU6-91P, EVL,
YY1, SNORD113-2, SNORD114-7, SNORD114-23, SNORD114-24, SNORD114-22, MIR655, RPL23AP11, MARK3, RPL10AP1, IGHV3-38, ENSG00000228966, IGHV3-48, RNU6-978P, ENSG00000274347, IGHV1OR15-9, CHEK2P2, ENSG00000259905, SNORD116-10, SNORD116-9, SNORD116-30, LINC02250, ENSG00000252868, NCAPGP2, ENSG00000261628,
SCG5, AC123768.5, FMN1, ANP32AP1, CDIN1, ENSG00000270304, LINC01852, RPL9P27, CCDC32, RN7SL376P, CDAN1, SLC28A2-AS1, AC051619.11, RNU6-953P, COXFA4L3, LOC124900354, AC022306.3, ENSG00000259241, ENSG00000259296, AC090970.1, ATOSA, ENSG00000287596, RNU2-53P, UNC13C, AC018926.1,
DNAAF4, ENSG00000261333, AC084782.1, RPS13P7, MTCYBP23, RPL21P114, ENSG00000259657, ENSG00000259466, LOC124900364, AC100830.3, RNU5B-1, SLC24A1, AC011939.3, MIR4311, SCARNA14, SNORD18C, SNORD16, SNORD18B, ENSG00000280554, LINC01169, SKOR1, AC087639.2, PAQR5, ENSG00000259496, UACA,
THSD4, AC100827.3, SNUPN, UBE2Q2, ENSG00000259652, AC090260.1, IDH3A, ENSG00000259555, ENSG00000290426, RPL21P116, ENSG00000279235, AC021483.2, CTXND1, MIR4514, AC103858.1, AC023034.1, ENSG00000259692, ENSG00000259315, SCARNA15, AC103876.1, AC115102.1, AC021739.2, AC013391.3, LINC00928, ENSG00000259615,
AC103739.2, AC021422.1, BLM, CRTC3-AS1, LOC124903590, ENSG00000289066, AC107958.3, ENSG00000258765, ENSG00000258739, RPL31P6, ENSG00000258527, ENSG00000288872, ENSG00000272888, AC110023.1, ENSG00000258476, MCTP2, AC015574.1, ENSG00000280048, NR2F2, ENSG00000259275, AC026523.3, FAM169BP, HSP90B2P, LYSMD4, AC027020.2,
LRRK1, ALDH1A3-AS1, SELENOS, LUC7L, ENSG00000206168, WDR24, TSR3, GNPTG, LINC02124, RNU1-125P, AC006111.3, ENSG00000275515, PPL, ALG1, ENSG00000261811, AC018767.1, ENSG00000261617, ENSG00000261647, LOC105371079, MTCO3P24, MTATP6P24, ENSG00000262801, ENSG00000260405, ENSG00000279747, ENSG00000262995,
ACSM1, ENSG00000283421, CRYM, OTOA, AC009034.1, POLR3E, LINC02194, ENSG00000289171, ENSG00000237140, KATNIP, GTF3C1, XPO6, LOC101928188, LOC102723708, TAOK2, SRCAP, SRCAP-AS1, ENSG00000260899, TMEM265, ENSG00000261457, ENSG00000291264, NAMPTP3, FRG2IP, ENSG00000259983, ENSG00000279509,
EIF4BP5, C16orf78, ENSG00000262950, AC007861.2, HEATR3, ENSG00000259843, RNA5SP426, AC009166.1, LOC105371256, AC026462.5, ENSG00000287909, FTO, RN7SL841P, AC109462.3, AC109462.1, ENSG00000279030, CES5A, GNAO1-DT, ENSG00000260186, LOC105371296, ENSG00000260240, AC009081.1, AC092125.1, ENSG00000259864, LOC124903780,
AC022164.1, E2F4, AC020978.7, NOB1, PDXDC2P-NPIPB14P, ATXN1L, IST1, HPR, LINC01572, RPS4Y1P1, CPHXL2, MIR4719, ENSG00000278862, NUDT7, LOC112268165, LINC01228, ENSG00000288554, CEDORA, ENSG00000279142, SLC7A5, BANP, LOC105371401, ENSG00000260420, AC134312.6, ZFPM1,
AC092120.1, AC090617.2, ENSG00000279872, AC005696.2, MED31, C17orf100, ACAP1, SNORA48, AC118755.1, HUPCOS, GLP2R, ARHGAP44-AS1, LOC101928475, CDRT7, CDRT8, RNU6-862P, NCOR1, ENSG00000265401, LOC124903940, RNU6-767P, MYO15A, AL353997.2, ENSG00000267441, ENSG00000275206, RPL17P43,
SLC47A1P1, LOC124900397, SPECC1, ENSG00000230339, LOC100132977, ENSG00000233098, ENSG00000265099, NEK8, ENSG00000264138, AC068025.2, RNU6-1034P, CORO6, ENSG00000290450, EVI2A, ENSG00000266448, RHBDL3, ENSG00000287506, AC079336.1, AC079336.4, ENSG00000279781, CCL11, RFFL, RDM1, AC243773.2, AC244093.3,
ERBB2, ENSG00000279199, RARA, KRT25, KRT40, KRTAP1-5, KRTAP2-5P, KRTAP17-1, MIR2117HG, MIR2117, MEOX1, RPL6P26, GJC1, KANSL1, AC002558.3, CDC27, ENSG00000241788, AC091180.3, ENSG00000229944, FAM117A, KAT7, MRPL27, EME1, TOM1L1, MIR21,
ENSG00000241913, USP32, SEPTIN7P12, EFCAB3, METTL2A, AC008026.3, AC005972.3, DNAJB6P8, POLG2, ENSG00000265298, AC037487.1, AC037487.2, AC005332.3, AC005332.2, LINC01482, AC005495.2, MAP2K6, ENSG00000228639, AC125421.1, CD300LB, LOC107985074, FDXR, RECQL5, SAP30BP, AC087289.1,
SRP68, ENSG00000267376, AANAT, UBE2O, RNU4-47P, AC021683.5, AC110285.5, YES1, RNU1-109P, ENSG00000264189, ENSG00000286975, AP001011.1, MYL12A, MYL12B, MYL12-AS1, DLGAP1-AS3, AKAIN1, ENSG00000266288, ENSG00000265316, ARHGAP28, LINC00668, AP005062.1, RNA5SP449, AP005271.1, AP001120.5,
AP002439.1, AP005131.4, ENSG00000279962, ENSG00000270469, GRAMD4P7, AP006565.1, AP005121.2, AC015878.2, AC027449.1, ENSG00000263862, MIR8057, LOC105372035, CDH2-AS1, AC090365.1, AC117569.1, MIR302F, ENSG00000289867, ZNF24, ENSG00000267583, AC023043.4, RPL7AP66, LOC124904351, MLECP1, ENSG00000267337, SETBP1,
MIR4527HG, MTCO2P2, ENSG00000202093, RNA5SP458, ENSG00000274930, MRO, ELAC1, ENSG00000267699, LINC01917, ENSG00000264564, AC022031.1, AC027584.1, LINC01905, AC012301.2, LINC03111, GAD3P, PIGN, AC027514.2, AC036176.3, SERPINB4, SERPINB3, ENSG00000265472, AC100844.1, ENSG00000264697, AC119868.2,
ENSG00000265698, LOC100421257, RNA5SP460, LINC01898, AC021506.1, ENSG00000265261, AC093330.3, LINC01029, RNU6-655P, TXNL4A, RNF126, AC004156.1, AC005330.1, AC005306.1, MIR7850, ZNF57, TLE2, TLE5, ANKRD24, ARRDC5, UHRF1, ENSG00000288669, ELAVL1, ZNF833P, ENSG00000290463,
OR7A5, OR7A17, ENSG00000269678, OR7A1P, ENSG00000269787, OR7A11P, ENSG00000176923, OR10H3, OR10H5, POLRMTP2, ENSG00000279717, AC024075.1, AC010463.2, RPL21P130, BNIP3P47, ENSG00000269154, BNIP3P18, ZNF431, BNIP3P28, BNIP3P30, ZNF729, BNIP3P31, BNIP3P32, ENSG00000270518, ENSG00000279966,
BNIP3P35, ENSG00000268105, BNIP3P37, ENSG00000268100, ENSG00000233836, ENSG00000269421, AC011507.1, LINC01791, AC010485.1, PMIS2, ALKBH6, ENSG00000248101, LOC101927572, AD001527.1, ZFP14, ENSG00000266973, AC092295.1, ZNF260, ENSG00000289748, AC011465.1, YIF1B, ENSG00000213926, ENSG00000269584, LEUTX, ZNF780B,
MIR641, CYP2B7P, CYP2G2P, CEACAM21, AC243960.1, ENSG00000282943, TEX101, ZNF45, ENSG00000176761, AC245748.3, KLC3, HIF3A, DHX34, ENSG00000288827, NOP53-AS1, MED25, LOC105372441, ETFB, NKG7, AC018755.5, AC006272.1, ENSG00000283236, ZNF613, AC011468.3, ENSG00000268015,
ZNF610, ZNF880, VN1R4, DPRX, VN1R104P, LILRB4, RFPL4A, ZSCAN5C, AC006116.5, AC006116.6, ZNF667-AS1, ZIM3, ZNF776, ENSG00000269304, LINC02560, ENSG00000228643, LOC100996637, ENSG00000224885, ADI1, LINC01810, PIK3CDP1, ENSG00000272002, RRM2, ENSG00000226961, GREB1,
LINC00276, AC068286.1, DDX1, ENSG00000214657, AC010145.1, AC010745.2, AC010745.3, PSMC1P10, LINC00954, PUM2, AC023137.1, HS1BP3-IT1, LINC02850, RNA5SP87, ENSG00000229593, LINC01381, HADHB, AGBL5, AGBL5-AS1, AC013403.2, ZNF513, PPM1G, NRBP1, ENSG00000288553, AC009301.1,
MEMO1, ENSG00000279544, LINC00486, RNA5SP91, SULT6B1, NDUFAF7, CEBPZ, PRKD3, RMDN2, CYP1B1-AS1, ENSG00000232518, MAP4K3-DT, LINC01914, LINC02898, RNU6-242P, ENSG00000252804, THADA, PREPL, SRBD1, AC016722.1, ENSG00000239332, CALM2, AC009971.1, AC007402.2, ENSG00000241114,
RNU7-172P, RTN4, RPS27A, CLHC1, RNU6-221P, MIR216A, RNA5SP93, ACTG1P22, AC007100.1, ENSG00000228590, RN7SL632P, SANBR, ENSG00000212978, DEMA1, LOC100422418, ENSG00000277498, RPS20P9, ENSG00000288932, LGALSL, ENSG00000226756, RN7SL341P, RPL11P1, LINC02245, RPS15AP15, RN7SL635P,
LOC105369167, LINC01797, DNAAF10, ENSG00000273398, GKN2, AC092431.1, AC016700.3, PRADC1, CCT7, MTHFD2, TACR1, EVA1A-AS, RN7SKP164, RNA5SP98, ENSG00000237077, ENSG00000234877, ANKRD11P1, AC079896.1, LOC112268410, RPL37P10, ST6GALNAC2P1, DUXAP1, RPS2P17, RNU6-640P, KRCC1,
ENSG00000197794, IGKV2-4, IGKV1-9, ENSG00000286156, FAM95A, ENSG00000224719, ENSG00000291126, ENSG00000236431, RN7SL210P, ENSG00000204685, ENSG00000230343, RN7SL313P, AC092675.1, ENSG00000269383, ENSG00000204637, AC007271.1, MIR4772, AC073987.1, ENSG00000236596, ENSG00000228968, ENSG00000234177, POU3F3, AC018730.1, MRPS9, MRPS9-AS2,
GPR45, NCK2, ENSG00000227513, LIMS1, MTLN, AC092645.2, MIR4782, ENSG00000231926, ENSG00000271667, RALB, ENSG00000270798, LOC105373593, AC068282.1, POLR2D, RAB6C, ENSG00000231147, MTND2P22, PLEKHB2, RAB6D, MTND1P26, MTND2P18, LOC100859919, AJ239322.2, ENSG00000225594, ENSG00000227745,
G3BP1P1, HNMT, AC114763.2, QTMAN-AS1, RNU7-2P, ENSG00000224337, TNFAIP6, MIR4773-1, MIR4773-2, AC012501.2, RNU6-1001P, AC096589.1, RN7SKP281, RNU6-932P, FAP, COBLL1, CSRNP3, AC009495.2, ENSG00000283657, XIRP2, PPIG, MYO3B, MYO3B-AS1, ENSG00000213981, ENSG00000128692,
ERICH2, CYBRD1, DLX2, DLX2-DT, ENSG00000232788, ENSG00000289296, CHN1, RNU6-1290P, RPS15AP14, AC079305.3, IFT70A, AC010680.4, UBE2E3, AC068196.1, PPP1R1C, PDE1A, AC093639.1, ZC3H15, AC092598.1, MIR1245A, MIR1245B, MIR3606, AC005540.1, RNU6-1045P, ENSG00000233766,
AC104823.1, LINC01827, SLC39A10, ENSG00000203435, C2orf66, MARS2, AC020718.1, LINC01877, ALS2, RNU6-440P, MTATP6P17, MTCO3P17, NBEAL1, AC007679.1, CMKLR2, KLF7, MIR7845, AC096772.1, RPL9P14, CRYGC, AC019185.2, ENSG00000232799, ACADL, LINC01878, ENSG00000289002,
AC079610.2, LINC02862, AC012668.1, PECR, TMEM169, LINC01280, TNP1, ENSG00000224159, AC009974.1, RPL23AP31, ENSG00000286606, RN7SL764P, AC008281.1, RPL23P5, ENSG00000226666, RPL31P17, RN7SL807P, AC073052.2, CUL3, ENSG00000289265, RHBDD1, ENSG00000290086, COL4A4, AC064853.1, SCYGR4,
SLC19A4P, ENSG00000279964, COPS7B, KCNJ13, UGT1A11P, AC114812.2, ENSG00000248114, ENSG00000248705, AC112721.2, LINC01940, ENSG00000237940, RNF24, AL121890.4, CASC20, RNU105B, SNAP25-AS1, MKKS, LOC128706666, LOC101929413, AL158042.1, AL109837.2, LINC01722, RPS10P2, RNU6-115P, RNA5SP475,
SNRPB2, AL034428.1, ENSG00000234104, LINC00237, RPS15AP1, LINC00261, CST8, AL109954.2, CST13P, AL049594.1, AL035661.2, DUX4L33, MIR1825, ENSG00000231795, RPF2P1, AAR2, DLGAP4-AS1, MIR548O2, ZHX3, YWHAB, AL008725.1, SPINT4, SLC13A3, SNAI1, MIR645,
ADNP, RPSAP1, ENSG00000275958, AL391097.2, PPIAP10, AL160413.1, ENSG00000218018, ENSG00000291067, PHACTR3, PHACTR3-AS1, BX640515.1, AL121829.2, AL121845.4, ENSG00000279414, ENSG00000270533, ENSG00000273840, IGHV1OR21-1, LOC105372738, AJ009632.2, MIR99AHG, NEK4P1, ENSG00000226580, ENSG00000279648, ENSG00000231755, AL157359.2,
AP000431.2, LINC00320, AP000472.1, AP000233.2, RN7SKP236, RNGTTP1, ATP5PF, LINC01697, HSPD1P7, AF124730.1, ENSG00000228817, KRTAP19-3, KRTAP21-1, KRTAP19-8, TIAM1, AP000254.2, EPCIP, ITSN1, ENSG00000237945, KCNE2, RCAN1, ENSG00000231300, RNU6-992P, SETD4, ENSG00000235888,
GET1, ENSG00000227406, SH3BGR, B3GALT5, AF064860.1, ENSG00000213440, ADARB1, LINC01694, CU104787.1, ARHGAP42P3, IGKV3OR22-2, CECR2, RNU6-225P, IGLVI-68, AC245060.5, ENSG00000286129, ENSG00000253963, IGLJ7, ENSG00000234928, FAM230I, SUSD2, ENSG00000231466, ENSG00000276150, LOC124905171, ZNRF3,
RNU6-201P, Z82196.2, MYH9, MYH9-DT, ENSG00000201078, ANKRD54, MIR658, MICALL1, ENSG00000288106, APOBEC3B-AS1, PDGFB, MRTFA, ZC3H7B, ACO2, ENSG00000231261, ENSG00000226989, TTLL1, LINC01589, Z82202.1, AL008636.1, ENSG00000226954, AL671710.1, AL034546.1, CHKB-DT, RNU6-409P,
AC087428.1, RPL21P17, ENSG00000237990, ENSG00000224082, YWHAQP10, AC066585.1, GRM7-AS1, AC077690.1, THUMPD3-AS1, JAGN1, KRT18P17, TPRXL, NR2C2, MIR4270, COLQ, MIR563, RNU7-10P, ENSG00000213383, RNA5SP126, RARB, ENSG00000238225, ENSG00000213872, ENSG00000199927, LOC124906377, RNA5SP127,
OSBPL10-AS1, SDAD1P3, DCLK3, ENSG00000230067, ENSG00000236165, APRG1, SCN10A, SNORA62, ENSG00000289279, ENSG00000230757, PGAM1P3, CCK, LYZL4, C3orf86P, AC124045.1, CLEC3B, ENSG00000232455, CXCR6, ENSG00000283877, GNAI2, TASOR, APPL1, HESX1, RNU6-1181P, AC135507.1,
LINC00698, SLC25A26, MIR4272, RNA5SP135, MIR3136, ENSG00000290077, MIR1284, AC097634.2, LINC00877, AC105265.3, RNU7-19P, EBLN2, RNU6-1270P, PDZRN3-AS1, ENSG00000278934, ENSG00000242741, RN7SL294P, AC107302.2, LINC02025, LINC00971, MIR5688, RN7SKP284, ENSG00000277746, CHMP2B, POU1F1,
MTHFD2P1, OR5K3, ENSG00000244653, FILIP1L, TOMM70, IMPG2, NFKBIZ, ENSG00000244652, MTND1P16, MTND6P6, MTCO1P35, CSP2, AC063944.3, LINC00635, CIP2A, ENSG00000214380, RNU6ATAC15P, ENSG00000242242, BOC, SIDT1, ENSG00000239453, MIR4446, NAA50, ATP6V1A, AC108693.2,
DRD3, RN7SL582P, B4GALT4-AS1, B4GALT4, ENSG00000286584, ENSG00000240471, RABL3, GTF2E1, AC079841.2, EAF2, IQCB1, CD86, CSTA, PARP9, DTX3L, SLC12A8, OR7E29P, LINC02614, AC112482.2, RNU6-1047P, LINC02016, SEC61A1, RNU2-37P, LOC124900558, ENSG00000239503,
TMEM108, ENSG00000251011, ENSG00000244062, CEP63, ANAPC13, PPP2R3A, ENSG00000214283, ENSG00000174715, AC121333.1, PXYLP1, LOC105374134, TFDP2, HLMR1, AC018450.2, PLOD2, PLSCR4, AC092958.3, AC069410.1, ENSG00000241993, CPA3, AC092979.1, ENSG00000240216, SELENOT, ENSG00000244668, ENSG00000239265,
GPR171, P2RY13, AC092924.1, AC092994.1, LINC02029, AC092944.1, VEPH1, AC084212.1, ENSG00000242536, SHOX2, RSRC1, C3orf80, IL12A-AS1, RNU7-136P, PPM1L, LINC01192, ENSG00000224962, LRRC77P, ENSG00000206120, ENSG00000213178, MTCO1P58, RN7SL141P, RNU6-547P, MIR4789, AC008180.2,
ENSG00000231310, PIK3CA, PIK3CA-DT, H3P13, RALBP1P1, RNU6-486P, SOX2-OT, AC125613.1, ENSG00000276690, AC083801.2, ENSG00000289859, THPO, MAP3K13, SENP2, RPL34P10, FETUB, MIR28, TPRG1-AS2, ENSG00000232610, ENSG00000225742, LINC02037, FAM43A, LINC01972, LINC01968, XXYLT1,
RPL31P64, SDHAP2, UBXN7-AS1, RNU6-42P, LOC100288172, PDE6B, LOC124900184, CTBP1-DT, RNF4, RPL7AP29, FAM86EP, ENSG00000253917, STX18, STX18-AS1, MIR378D1, ENSG00000287786, AFAP1-AS1, LINC02517, LOC105378242, OR7E35P, WDR1, RNA5SP155, ENSG00000250393, LINC00504, ENSG00000199420,
C1QTNF7-AS1, LOC105374524, SLC34A2, RBPJ, EEF1A1P21, ENSG00000249564, AC104071.1, ENSG00000249452, LOC101928622, AC093689.1, DTHD1, ENSG00000248215, WDR19, ENSG00000249207, SMIM14, SMIM14-DT, ENSG00000248977, AC095057.4, NSUN7, ENSG00000289761, SLC30A9, ENSG00000285454, ENSG00000250863, CORIN-AS1, CORIN,
SLAIN2, LINC02480, AC104066.3, PDGFRA, RN7SL822P, CLOCK, CRACD, AC068620.2, RPL17P19, LOC105377253, LINC02232, EFL1P2, LOC105377259, RNU1-63P, ENSG00000270228, TMPRSS11F, ENSG00000162840, ENSG00000289942, UGT2B10, ENSG00000198277, ENSG00000249735, ENSG00000251685, ENSG00000248763, UGT2B28, ODAM,
OPRPN, MOB1B, RNA5SP163, RNU4ATAC9P, LINC02499, ENSG00000249920, AREG, RNU2-16P, ART3, MIR548AH, ENSG00000249307, ENSG00000250826, ENSG00000249960, LINC00575, LIN54, ENSG00000213608, AC021192.1, RNU6-469P, MIR4451, MAPK10, C4orf36, MIR5705, DSPP, IBSP, RNU1-36P,
PKD2, RNU6-112P, RN7SKP244, ENSG00000249049, ENSG00000279013, AC093810.1, AC110800.1, PDLIM5, BMPR1B, RNU6-1059P, ENSG00000251523, AC019131.3, RN7SL728P, NFKB1, ENSG00000248740, AC004069.1, AIMP1, CYP2U1-AS1, OSTC, SEC24B, SEC24B-AS1, AC139718.2, LINC02945, TIFA, RNU1-138P,
LOC105377378, EIF3KP3, ENSG00000249259, AC093765.5, ENSG00000230671, RPS26P23, ENSG00000273007, PPIAP76, LINC02516, MIR2054, AC078850.2, ENSG00000281369, C4orf33, ENSG00000250191, AC073429.1, ENSG00000280352, SLC7A11-AS1, LINC00500, RAB33B-AS1, LOC105377451, RPSAP36, ENSG00000250540, GUSBP5, AC093890.2, ENSG00000278943,
LINC01095, MIR4799, RN7SL254P, ENSG00000279016, AC108168.1, AC112242.1, ENSG00000251249, AC097375.4, AC023424.3, TRIM2, ENSG00000213406, ENSG00000250910, ENSG00000289320, ENSG00000279139, RXFP1, LOC100131038, AC021134.2, TRIM60, LOC100420386, PALLD, AC084724.1, NEK1, AC079768.2, ENSG00000289508, LINC02275,
APOBEC3AP1, LINC02269, CEP44, AC105914.2, LOC105377557, ENSG00000249084, ENSG00000251504, AC104803.1, TEMN3-AS1, WWC2-AS1, RNU6-479P, STOX2, AC084871.1, TRPC6P7, LINC02436, SORBS2, FAM149A, ENSG00000213332, ENSG00000250971, COPS3P1, LINC02492, LOC107986337, ENSG00000248880, ENSG00000251619, LOC101930028,
AC105924.1, MLLT10P2, LOC124901165, AC025773.1, AC122710.2, RNU1-76P, MIR4458HG, ENSG00000250619, FBXL7, LINC02217, RPL36AP21, LOC100421308, ENSG00000213430, ENSG00000249289, ENSG00000226432, CDH10, ENSG00000250099, ENSG00000248156, AC106821.2, ENSG00000245662, AC099499.1, ENSG00000279531, AC025475.1, ENSG00000249226, TPT1P5,
AC034223.2, ENSG00000250767, NADK2, ENSG00000242292, NIPBL, NIPBL-DT, AC010425.1, AC114977.1, ENSG00000270513, TMEM267, AC114956.3, NNT, ENSG00000248092, AC093297.1, AC022441.1, RNU6-480P, LOC105379196, RNA5SP182, ENSG00000285831, NDUFS4, ENSG00000240535, GPX8, SLC38A9, DDX4, ENSG00000248854,
LOC124901197, GPBP1, GAPT, ENSG00000271257, LINC03122, CWC27, RPEP1, RPS2P23, ENSG00000249057, AC010280.1, ENSG00000249352, SLC30A5, OCLN, LOC340090, LINC01331, RNU6-658P, RNU6-1330P, GCNT4, RNU6-680P, CRHBP, AC108482.1, AP3B1, ENSG00000238254, ENSG00000251050, LINC01337,
ENSG00000249772, ACOT12, LINC03195, RNU4-11P, AC010486.1, AC016550.3, CCNH, ENSG00000245526, MEF2C-AS1, LUCAT1, ARRDC3, LOC100533629, SPATA9, CAST, LNPEP, AC008883.1, AC008883.2, AC122697.1, KRT8P32, AC008522.1, RPS9P3, MTND4LP5, MTND4P35, MTND3P19, FAM174A-DT,
LOC105379104, MACIR, LINC02115, AC091987.1, LINC01950, AC008871.1, STARD4-AS1, EPB41L4A-AS3, AK3P4, AC010267.1, LOC124901051, ENSG00000249551, AC114311.1, TNFAIP8, LOC102467226, ZNF474, ENSG00000247311, ENSG00000289054, KRT8P33, MARCHF3, ENSG00000249577, SLC27A6, ENSG00000221562, P4HA2-AS1, ENSG00000229738,
ENSG00000250409, CDKL3, LECT2, TRPC7-AS2, ENSG00000248616, MIR874, AC106791.2, ENSG00000287067, LOC124901196, SPATA24, SMIM33, RNU6-236P, LOC124900193, IGIP, PCDHB17P, PCDHGB2, PCDHGA6, ENSG00000287726, KCTD16, ENSG00000285605, NAMPTP2, RBM22, ENSG00000253897, ENSG00000213433, G3BP1,
ATOX1, LOC100652758, LINC01470, AC091962.1, TIMD4, HAVCR2, LOC124901122, LINC01932, LOC124900203, ENSG00000247699, CCNJL, MIR3142, GABRA1, AC008662.1, LOC102546299, AC091973.1, ENSG00000229119, ENSG00000248222, ENSG00000279752, KCNIP1, KCNIP1-AS1, SNORA74B, RNA5SP200, LOC102724551, ENSG00000248929,
MGAT1, ENSG00000231228, LINC01962, SNORD95, SNORD96A, AC008443.8, ANKRD18FP, AL392183.1, LINC01622, ENSG00000285603, AL138831.2, ENSG00000288904, ENSG00000285694, RPP40, LYRM4-AS1, SNAPC5P1, ENSG00000219993, ENSG00000234115, AL359378.1, ENSG00000285219, ENSG00000181355, LOC100422564, ENSG00000237685, RNU1-64P, THAP12P5,
RNU7-133P, MIR4639, ENSG00000288812, RNA5SP204, LNC-LBCS, KRT18P38, RNU6-801P, CDKAL1, ENSG00000287404, LOC105374971, ENSG00000235743, AP3S1P1, HNRNPA3P17, H2BC7, H1-3, H2BC9, LOC105374989, ZNF204P, H2AC13, H3C10, H4C11, ZSCAN16, ZKSCAN3, ENSG00000231162, OR2AD1P,
OR2W1-AS1, OR2B4P, OR12D3, UBD, ENSG00000280128, ENSG00000224372, DDR1, TCF19, CCHCR1, ENSG00000230994, MIR4646, HLA-DQA2, HLA-Z, ENSG00000225463, MIR5004, ILRUN, RNY3P15, DEF6, PPARD, ENSG00000220734, CLPSL1, ENSG00000275550, ENSG00000204110, RN7SL285P, DNAH8,
TDRG1, LOC105379699, NFYA, ENSG00000218809, TFEB, AL160163.1, ENSG00000289216, RNU6-1113P, MIR586, RCAN2, ENSG00000230204, GSTA6P, GSTA3, FBXO9, BAG2, ENSG00000226803, LINC00680, LOC101927293, AL512427.2, PTP4A1, RNA5SP208, AL583856.2, NDUFAB1P1, ENSG00000279289, AL035467.2,
KHDC1L, DPPA5, DDX43, OOEP, ENSG00000238156, FILIP1, RNU6-1338P, RNA5SP209, LINC02540, ENSG00000219253, MEI4, IRAK1BP1, ENSG00000218748, AL391840.3, BCKDHB, RNA5SP210, CGA, ENSG00000218313, AKIRIN2, ENSG00000234426, ENSG00000260271, ENSG00000289988, ENSG00000219549, MIR2113HG, ENSG00000218475,
LIN28B, LIN28B-AS1, U4, ENSG00000286691, ENSG00000287268, LOC100420531, CDK19, ENSG00000213149, AMD1, RNU6-960P, SLC16A10, ENSG00000237234, ENSG00000225580, ENSG00000288560, LINC02518, MARCKS, ENSG00000228624, LNCPOIR, RNU6-475P, ENSG00000287933, COL10A1, ENSG00000285446, RN7SKP18, ROS1, ENSG00000225549,
RNU6-194P, AL357513.1, RNU2-8P, ENSG00000279453, LOC124901391, PKIB, LOC100287856, ENSG00000219284, TMEM200A, ENSG00000288977, AKAP7, ENPP1, SLC18B1, SNORA33, SNORD100, LINC00326, TARID, HBS1L, LOC124901405, AHI1, MTFR2, LOC124900226, NHEG1, ENSG00000213108, ENSG00000226004,
ENSG00000229922, LOC124900217, ABRACL, LINC01625, MIR4465, ENSG00000234147, RPS3AP23, ENSG00000237494, AL355337.1, ENSG00000232618, AL023581.2, PARLP2, TUBB8P2, PHACTR2-AS1, ENSG00000270890, ENSG00000280148, UTRN, ENSG00000220739, AL023283.1, RNU1-33P, EPM2A, ENSG00000280184, DCPH1, RMND1, SYNE1-AS1,
SYNE1, LOC100421330, WTAP, SNORA29, LOC102724087, PACRG, ENSG00000217557, AL137182.1, ENSG00000217878, ENSG00000112541, AL627443.1, LOC124901524, AL627443.3, ENSG00000291286, AL606970.1, AL138918.1, AL136129.1, BX322234.2, AL354892.3, AC024028.1, ENSG00000290835, ENSG00000273252, ENSG00000244167, RPA3, AC006042.4,
ICA1, ENSG00000278446, AC007029.1, PHF14, AC004160.1, THSD7A, AC011287.1, AC005019.2, ETV1, ENSG00000287799, BZW2, AGR3, HDAC9, AC004543.1, ENSG00000233476, ENSG00000231328, AC091705.1, ENSG00000290025, ENSG00000224322, ENSG00000196295, AC005154.3, ENSG00000281039, NT5C3A, ENSG00000251802, AOAH-IT1,
AC007349.2, RPS17P13, LOC124900242, ELMO1, ENSG00000233854, SUGCT-AS1, LINC01448, MIR3943, GCK, AC023669.1, LINC00525, ABCA13, RN7SL292P, ENSG00000234716, ENSG00000224484, VN1R32P, ZNF679, ZNF138, GTF2IP9, RABGEF1P1, LOC105375344, TMEM270, ENSG00000227038, GNAI1, ENSG00000228711,
PCLO, ENSG00000230617, ENSG00000227785, AC003991.1, ENSG00000280440, LINC02932, AKAP9, ENSG00000266794, SAMD9L, HEPACAM2, TFPI2, ENSG00000234695, RNU6-1328P, SEM1, OR7E38P, ZBED8L, CYP3A137P, SLC12A9, SLC12A9-AS1, NAPEPLD, LHFPL3-AS1, ENSG00000243352, EFCAB10-AS1, EFCAB10, CDHR3,
GPR22, RPL3P8, IMMP2L, ENSG00000243621, LOC107986837, LINC01393, LINC01392, ENSG00000243243, AC106873.1, ENSG00000214684, LINC02476, AC004875.1, RN7SKP277, RNU7-154P, ASB15, ASB15-AS1, HYAL4, AC006148.1, AC004930.1, POT1, ENSG00000240579, AC018635.2, ENSG00000228700, METTL2B, ENSG00000238072,
LOC100506937, ENSG00000230101, CYREN, AC083862.3, RPL15P11, RNU6-1154P, LOC105375523, AKR1D1, LOC124900243, RPS17P12, SVOPL, RNU1-82P, WEE2-AS1, TAS2R3, TRBV19, TMEM139, TAS2R41, ENSG00000290816, TPK1, RNA5SP249, LOC124901859, RNU6-650P, ENSG00000289052, GALNTL5, ENSG00000224104,
AC093726.2, CNPY1, AC008060.2, AC245164.1, AC245164.2, AC245519.2, DEFA9P, DEFA5, RPS3AP30, FAM66B, ENSG00000254776, RNA5SP252, MIR1322, PINX1, AF131215.6, FAM167A-AS1, OR7E158P, USP17L2, LOC100421094, ENSG00000255556, RPS3AP35, ENSG00000254917, RPL32P19, ENSG00000253496, FGL1,
PSD3-AS1, PSD3, LOC105379301, PIWIL2, ENSG00000254064, AC037441.2, RPL23AP55, ENSG00000253832, PPP2R2A, PTK2B, LOC107986935, ENSG00000254086, RNU6-1218P, ENSG00000253377, POFUT3, TTI2, SNORD13, RPL21P80, ENSG00000254320, RNA5SP264, ENSG00000219491, RPL26P25, DDHD2, AC087362.1, ADAM5,
SIRLNT, RPL17P30, SMIM19, ENSG00000253330, LOC101929268, AC022915.3, PPDPFL, SNTG1, AC064807.3, ATP6V1H, TCEA1, LOC105375840, ENSG00000226098, SNORA1B, LOC124900263, AC107952.2, SDR16C5, AC012103.1, AC092819.2, CHD7, ENSG00000271377, AC022182.1, KRT8P3, ASPH, XRCC6P4,
AC120042.2, ENSG00000215096, BHLHE22, LINC00251, LINC00967, ENSG00000253623, C8orf34, LOC107986951, ENSG00000253721, ENSG00000213003, STAU2-AS1, TMEM70, LY96, RPS3AP32, RNU6-1197P, ENSG00000253777, AC100782.1, LINC01111, AC013509.1, ZFHX4, AC068700.1, TPD52, ENSG00000276418, RN7SL41P, MIR5708,
ENSG00000253237, RNU7-174P, LOC105375924, ENSG00000254014, AC018616.1, FABP9, AC100801.1, ENSG00000227753, PSKH2, CNGB3, ENSG00000253553, AC090578.2, ENSG00000253799, AC087439.1, AC087439.2, LRRC69, SLC26A7, FLJ46284, TRIQK, AC016885.2, ZNF317P1, AC010834.3, PDP1, AC023632.5, CPQ,
AP003117.1, AP003467.1, AC107909.2, ENSG00000253299, ENSG00000253217, SNX31, LOC105375671, ENSG00000271612, ENSG00000250684, RNU6-1011P, ZFPM2, ABRA, AC087620.1, EBAG9, ENSG00000253434, H2AZP7, AC022360.2, MIR548AZ, MTBP, AC100872.2, AC016405.1, ENSG00000253410, RNU6-628P, NTAQ1, ATAD2,
TMEM65, TATDN1, NSMCE2, RFPL4AP5, ENSG00000253438, AC103718.1, RPL21P78, ENSG00000289316, ENSG00000254313, ENSG00000271240, AC105180.1, AC105180.2, ENSG00000251744, PTK2, MAFA-AS1, AC234917.1, MROH1, ENSG00000255000, LOC124902108, RPL12P25, AL161725.2, RPS27AP14, RNA5SP279, RPS6P11, SPATA6L,
RCL1, KDM4C, LOC105375972, LURAP1L-AS1, AL161449.2, MPDZ, LOC105375977, LINC00583, ENSG00000289969, ENSG00000285169, AL591222.1, GLRX3P1, IFNB1, CDKN2A, AL357614.1, ENSG00000230097, ENSG00000232203, SUGT1P1, RNU4ATAC11P, NUDT2, ENSG00000279608, ENSG00000279083, ENSG00000244213, OR2S2, OR13C6P,
ENSG00000213839, AL591543.1, LINC01410, LOC124906869, ENSG00000268951, ENSG00000225360, AL451127.2, RNA5SP286, ENSG00000270954, DNAJB5P1, ENSG00000229857, LOC101927450, LINC01507, LOC105376121, ENSG00000214908, GAS1, GAS1RR, SHC3, SECISBP2, ENSG00000185074, OR7E109P, LOC105379829, ENSG00000234537, BEND3P2, ENSG00000229530,
ASPN, AL390760.1, ENSG00000227358, ENSG00000237212, LOC112268039, SLC35D2-HSD17B3, RNU6-918P, LOC102724684, AL162394.1, RNU6-329P, ENSG00000235901, ENSG00000270332, TAL2, AL807761.3, RNU6-1064P, ENSG00000230030, ENSG00000259953, RNU6-855P, POLE3, C9orf43, AL691426.1, ENSG00000289735, PHF19, RN7SL181P, RC3H2,
GPR21, ENSG00000225078, RABEPK, LOC124902337, GARNL3, AL592211.1, ENSG00000289000, MED22, LOC105376314, TUBB4B, AL672277.1, ENSG00000236017, ENSG00000285896, MID1, ENSG00000291314, ENSG00000289449, ENSG00000288980, ACE2, LOC124905270, ENSG00000225066, PPEF1, PDK3, TAB3, DMD, ENSG00000225384,
ENSG00000289708, AL121578.3, MID1IP1, LINC01283, ENSG00000270759, RPS15AP39, CTNNBL1P1, RN7SL785P, ELK1, RNU6-1056P, TPMTP3, MIR223, AL158069.1, TRAPPC2LP1, TEX11, RNU6-1078P, ENSG00000229661, ENSG00000233484, RNU6-332P, RN7SL74P, NXF5, NXF4, ENSG00000223546, KRT18P49, RPS5P7,
RTL9, PAK3, LOC107985651, RNU1-57P, ENSG00000224664, PLS3, RNU7-68P, H3P46, ENSG00000237025, RN7SL191P, RNU6-98P, ENSG00000274024, RNU6-320P, LOC100130620, DUTP4, MIR2114, MTMR1, L1CAM, RNU6-941P, ENSG00000241200, MXRA5Y, LOC124900508
